energy homeostasis (GO:0097009)
Drosophila melanogaster, FlyEnrichr library GO Biological Process GeneRIF Predicted zscore

Set type: genes predicted for the term from their co-expression with genes already linked to it

Genes (30):
Den1 Prx3 PIP4K cav Nlg3 pim pre-mod(mdg4)-AD scu GstO2 Sirt4 gus rl GILT1 Suv3 loqs jhamt Gos28 Fsn Plc21C Rab4 Pmi fwe Sgt1 Syx13 BigH1
STUB1 Rtnl1 elgi Sod1 DENR
